hsa-miR-1273c
Homo sapiens, Harmonizome dataset TargetScan Predicted Nonconserved microRNA Targets

Link: http://www.targetscan.org/cgi-bin/targetscan/vert_70/targetscan.cgi?mirg=hsa-miR-1273c
Set type: microRNA
Association: target gene-microRNA associations predicted using nonconserved miRNA seed sequences
Measurement: association by computational motif search

Genes (51):
- ERCC5 (ERCC excision repair 5, endonuclease)
- BIVM-ERCC5 (BIVM-ERCC5 readthrough)
- KRTAP4-6 (keratin associated protein 4-6)
- NUDCD1 (NudC domain containing 1)
- RGS7BP (regulator of G protein signaling 7 binding protein)
- ESR1 (estrogen receptor 1)
- SUCLA2 (succinate-CoA ligase ADP-forming subunit beta)
- ERMP1 (endoplasmic reticulum metallopeptidase 1)
- FOXQ1 (forkhead box Q1)
- NOS1 (nitric oxide synthase 1)
- COIL (coilin)
- SNTB2 (syntrophin beta 2)
- ATPAF1 (ATP synthase mitochondrial F1 complex assembly factor 1)
- ALG10B (ALG10 alpha-1,2-glucosyltransferase B)
- DUSP6 (dual specificity phosphatase 6)
- OLIG1 (oligodendrocyte transcription factor 1)
- CPSF6 (cleavage and polyadenylation specific factor 6)
- CTC1 (CST telomere replication complex component 1)
- UBAC1 (UBA domain containing 1)
- PDE4DIP (phosphodiesterase 4D interacting protein)
- TMEM215 (transmembrane protein 215)
- PER3 (period circadian regulator 3)
- RNF24 (ring finger protein 24)
- HIF1A (hypoxia inducible factor 1 subunit alpha)
- ZNF566 (zinc finger protein 566)
- RASL10B (RAS like family 10 member B)
- MPPED2 (metallophosphoesterase domain containing 2)
- EGFR (epidermal growth factor receptor)
- HAND1 (heart and neural crest derivatives expressed 1)
- PARP14 (poly(ADP-ribose) polymerase family member 14)
- MTCP1 (mature T cell proliferation 1)
- PEX11B (peroxisomal biogenesis factor 11 beta)
- ACAN (aggrecan)
- ADGRE1 (adhesion G protein-coupled receptor E1)
- TMX2 (thioredoxin related transmembrane protein 2)
- GMNC (geminin coiled-coil domain containing)
- OLA1 (Obg like ATPase 1)
- STEAP2 (STEAP2 metalloreductase)
- PGBD5 (piggyBac transposable element derived 5)
- SLC17A5 (solute carrier family 17 member 5)
- GLB1L3 (galactosidase beta 1 like 3)
- CD274 (CD274 molecule)
- DYNLRB1 (dynein light chain roadblock-type 1)
- IGFBP3 (insulin like growth factor binding protein 3)
- RIIAD1 (regulatory subunit of type II PKA R-subunit domain containing 1)
- AP4S1 (adaptor related protein complex 4 subunit sigma 1)
- DCUN1D2 (defective in cullin neddylation 1 domain containing 2)
- PSMD2 (proteasome 26S subunit ubiquitin receptor, non-ATPase 2)
- PAH (phenylalanine hydroxylase)
- FSTL5 (follistatin like 5)
- ING5 (inhibitor of growth family member 5)
